Gene list: polymeric IgA immunoglobulin complex
Species: Homo sapiens
Database: Harmonizome dataset GO Cellular Component Annotations 2023
Description: A protein complex composed of two, three, or four monomeric IgA immunoglobulin complexes linked through both direct disulfide bonds and through disulfide binded monomers of J chain acting as a bridge. Each IgA monomer consists of two identical immunoglobulin heavy chains of an IgA isotype and two identical immunoglobulin light chains, held together by disulfide bonds. Dimeric IgA is sometimes complexed additionally with secretory component, and present in the extracellular space, in mucosal areas or other tissues, or circulating in the blood or lymph. (Gene Ontology, GO_0071749)
Link: http://amigo.geneontology.org/amigo/term/GO:0071749
Set type: cellular component
Association: gene-cellular component associations from curated gene annotations
Measurement: association by literature curation

Genes (5):
IGHA1, IGHA2, IGKV3-20, JCHAIN, PIGR
